Organism: Schizosaccharomyces pombe
Source: Gene Ontology annotations
Aspect: biological process
Evidence codes: IMP mutant phenotype; ISO sequence orthology

Genes annotated directly (4):
- ptl3 (triacylglycerol lipase): involved in, IMP PMID:22592553
- ice2 (family protein ICE2): involved in, ISO PMID:2437396
- ptl2 (triacylglycerol lipase): involved in, IMP PMID:22592553
- ptl1 (triacylglycerol lipase Ptl1): involved in, IMP PMID:22592553

GO term: triglyceride mobilization
The release of triglycerides, any triester of glycerol, from storage within cells or tissues, making them available for metabolism.
Identifier: GO:0006642
Synonyms: triacylglycerol mobilization
Parent terms: is a triglyceride metabolic process
